# Pituitary Growth Hormone Cell Adenoma

Organism: Homo sapiens
Source: Harmonizome dataset DisGeNET Gene-Disease Associations
Set type: disease
Association: gene-disease associations curated from genetic association studies
Measurement: genetic association by data aggregation from genome-wide association and other genetic association studies

Genes (8):
CDKN1B GPR101 MEN1 AIP CDKN2C PRKAR1A CDKN1A CDKN2B

Link: https://www.disgenet.org/browser/0/1/0/C4018860
